PTK6 Regulates RTKs and Their Effectors AKT1 and DOK1
Rattus norvegicus, Reactome, Enrichment Map gene sets

Identifier: 10186719
Note: members projected from human orthologs

Genes (9):
Akt1, Arap1, Cbl, Dok1, Ptk6, Rps27a, Ubb, Ubbl1, Ubc
